Organism: Homo sapiens
Source: Harmonizome dataset GO Biological Process Annotations 2023
Set type: biological process
Association: gene-biological process associations from curated gene annotations
Measurement: association by literature curation

Genes (17):
CEP120, CLMN, DCTN1, DOCK7, DYNC1H1, FBXW11, HOOK3, LMNA, LMNB1, LMNB2, MBD1, NHERF1, PAFAH1B1, SUN2, SYNE2, SYNE3, TMEM201

Gene list: nuclear migration
The directed movement of the nucleus. (Gene Ontology, GO_0007097)
Link: http://amigo.geneontology.org/amigo/term/GO_0007097
